Organism: Homo sapiens
Source: miEAA, miRTarBase mature

microRNAs (25):
hsa-miR-548aq-3p, hsa-miR-193b-3p, hsa-miR-4772-5p, hsa-miR-4761-3p, hsa-miR-4744, hsa-miR-539-5p, hsa-miR-100-5p, hsa-miR-18b-3p, hsa-miR-618, hsa-miR-4699-5p, hsa-miR-548ah-3p, hsa-miR-548aj-3p, hsa-miR-132-3p, hsa-miR-548x-3p, hsa-miR-383-5p, hsa-miR-548j-3p, hsa-miR-374a-5p, hsa-miR-4709-3p, hsa-miR-3127-5p, hsa-miR-548ae-3p, hsa-miR-877-3p, hsa-miR-3918, hsa-miR-3157-3p, hsa-miR-548am-3p, hsa-miR-140-3p

microRNA set: CTDSPL2
